# otolith development

Organism: Homo sapiens
Source: Gene Ontology annotations
Aspect: biological process
Evidence codes: IEA electronic annotation

The process whose specific outcome is the progression of the otolith over time, from its formation to the mature structure.

Genes annotated directly: involved in, IEA (5):
OTOP1 AP3D1 BLOC1S6 BLOC1S5 SLC30A4

Further genes annotated to more specific terms (5):
- ATG4B (autophagy related 4B cysteine peptidase)
- OC90 (otoconin 90)
- OTOL1 (otolin 1)
- SLC44A4 (solute carrier family 44 member 4)
- TTC39C (tetratricopeptide repeat domain 39C)

Identifier: GO:0048840
Parent terms: is a animal gross anatomical part developmental process; part of inner ear development
Child terms with annotated genes: otolith morphogenesis (3); otolith mineralization (4)
